cell migration variant
Caenorhabditis elegans, WormBase phenotype annotations

Any variation in the orderly movement of a cell from one site to another.

Identifier: WBPhenotype:0000594
Parent terms: is a cell development variant
Child terms with annotated genes: distal tip cell migration variant (178); cell migration failure (14); neuron migration variant (108); anterior cell migration defective (9); linker cell migration variant (77); posterior cell migration variant (20)
Further genes annotated only to more specific terms: 313

Genes whose perturbation gives this phenotype (78):
- ceh-43 (Homeobox domain-containing protein;Homeobox protein ceh-43): (RNAi) WBPaper00046953
- wip-1 (WH2 domain-containing protein): (RNAi) WBPaper00027006
- epi-1 (Laminin-like protein epi-1): (allele) WB:WBVar01473875; (RNAi) WBPaper00040048
- mig-5 (Segment polarity protein dishevelled homolog mig-5): (allele) WB:WBVar00241539; (allele) WB:WBVar00241555; (RNAi) WBPaper00005278
- lam-3 (Laminin subunit alpha lam-3): (RNAi) WBPaper00040048
- unc-11 (Phosphatidylinositol-binding clathrin assembly protein unc-11): (allele) WB:WBVar00142932
- ect-2 (Protein ECT2): (RNAi) WBPaper00026774
- lrp-1 (Low-density lipoprotein receptor-related protein): (RNAi) WBPaper00006219
- unc-73 (CRAL-TRIO domain-containing protein;DH domain-containing protein;Rho guanine nucleotide exchange factor 26;Triple functional domain protein): (allele) WB:WBVar00143616; (RNAi) WBPaper00026774
- lat-1 (Latrophilin-like protein 1): (RNAi) WBPaper00065184
- arx-1 (Actin-related protein 3): (RNAi) WBPaper00046953
- snfc-5 (SWI/SNF Subunit INI1 DNA binding domain-containing protein): (RNAi) WBPaper00046953
- CC4.4: (allele) WBPaper00042427
- unc-128: (allele) WB:WBVar00241545
- cwn-1 (Protein Wnt-1): (allele) WBPaper00026706
- nhr-67 (Nuclear hormone receptor family member nhr-67): (RNAi) WBPaper00029327
- lam-1 (Laminin subunit beta-1): (RNAi) WBPaper00040048
- pat-3 (Integrin beta pat-3): (allele) WB:WBVar00241540; (RNAi) WBPaper00005218
- mig-10 (Abnormal cell migration protein 10): (allele) WBPaper00001105
- vang-1 (Vang-like protein): (allele) WBPaper00065184
- mom-5 (Protein mom-5): (allele) WBPaper00026706
- mab-20 (Semaphorin-2A): (allele) WBPaper00040551
- ceh-20 (Homeobox protein ceh-20): (RNAi) WBPaper00025016
- lin-11 (Protein lin-11): (allele) WBPaper00005357
- rac-2 (Ras-related protein rac-2): (RNAi) WBPaper00005218
- vab-1 (Ephrin receptor 1): (allele) WBPaper00040551
- dpy-23 (AP-2 complex subunit mu): (allele) WB:WBVar00143530; (allele) WB:WBVar00146313
- egl-20 (Protein Wnt): (allele) WB:WBVar00089611
- lin-12 (lin-12/Notch intracellular domain): (allele) WBPaper00004662
- unc-34 (VASP tetramerization domain-containing protein;VASP_tetra domain-containing protein;WH1 domain-containing protein): (allele) WBPaper00031901; (RNAi) WBPaper00005544
- daf-12 (Nuclear hormone receptor HR3;Nuclear hormone receptor family member daf-12): (allele) WB:WBVar00088536
- mig-2 (Ras-related C3 botulinum toxin substrate 1;Signal recognition particle protein): (allele) WB:WBVar00241505; (RNAi) WBPaper00005218; (RNAi) WBPaper00026774; 2 more
- let-526 (ARID domain-containing protein): (RNAi) WBPaper00046953
- pop-1 (Protein pop-1): (RNAi) WBPaper00046953
- let-2 (Collagen alpha-2(IV) chain): (allele) WB:WBVar00240991
- lrp-2 (EGF-like domain-containing protein): (RNAi) WBPaper00006219
- egl-27 (Egg-laying defective protein 27;GATA-type domain-containing protein): (allele) WB:WBVar00089296
- smu-1 (Smu-1 suppressor of mec-8 and unc-52 protein): (allele) WBPaper00042427
- rax-5: (allele) WBPaper00027335
- unc-39 (Homeobox protein unc-39): (allele) WB:WBVar00143068; (RNAi) WBPaper00024327
- sptf-3 (Specificity protein transcription factor 3): (RNAi) WBPaper00046953
- ham-3 (SWI/SNF chromatin-remodeling accessory subunit 1): (allele) WBPaper00001105
- unc-62 (Homeobox protein unc-62): (RNAi) WBPaper00025016
- C37A5.11 (Very-long-chain 3-oxoacyl-CoA synthase): (RNAi) WBPaper00005278
- mig-15 (Serine/threonine-protein kinase mig-15): (RNAi) WBPaper00005218
- tbx-33 (Putative T-box protein 33): (RNAi) WBPaper00046953
- ced-5 (Dedicator of cytokinesis protein 1): (allele) WB:WBVar00090268
- lin-14 (Protein lin-14): (allele) WBPaper00001011
- pro-1 (Pre-rRNA-processing protein pro-1): (RNAi) WBPaper00006484
- ten-1 (EGF-like domain-containing protein;Teneurin-1;Tox-GHH domain-containing protein): (RNAi) WBPaper00025239
- pmr-1 (Calcium-transporting ATPase): (allele) WBPaper00042427
- ced-10 (Ras-related protein ced-10): (RNAi) WBPaper00005104
- ulp-2 (Ubiquitin-like protease 2;Ubiquitin-like protease family profile domain-containing protein): (RNAi) WBPaper00048594
- bar-1 (Beta-catenin/armadillo-related protein 1): (allele) WBPaper00024898
- lam-2 (Laminin-like protein lam-2): (RNAi) WBPaper00040048
- cyd-1 (G1/S-specific cyclin-D): (allele) WBPaper00026839
- cdc-42 (Cell division control protein 42 homolog): (RNAi) WBPaper00026850
- ZC247.6 (ncRNA): (allele) WBPaper00005357
- cwn-2 (Protein Wnt-2): (allele) WBPaper00026706
- cam-1 (Tyrosine-protein kinase receptor cam-1): (allele) WBPaper00003653; (allele) WBPaper00006269
- lit-1 (Serine/threonine kinase NLK): (RNAi) WBPaper00046953
- mig-4: (allele) WB:WBVar00241519
- mig-12: (allele) WBPaper00001105
- sem-5 (Sex muscle abnormal protein 5): (allele) WB:WBVar00090339
- ZC247.2 (DUF4704 domain-containing protein): (allele) WBPaper00005357
- dab-1 (PID domain-containing protein): (RNAi) WBPaper00006219
- T16H12.9 (uncharacterized protein): (allele) WB:WBVar00250318
- lin-39 (Homeobox protein lin-39): (RNAi) WBPaper00025016
- ceh-10 (Homeobox protein ceh-10): (allele) WB:WBVar00054467
- cmd-1 (Calmodulin;EF-hand domain-containing protein): (RNAi) WBPaper00006299
- vps-29 (Vacuolar protein sorting-associated protein 29): (allele) WB:WBVar00250318
- let-502 (Rho-associated protein kinase let-502): (RNAi) WBPaper00026774; (RNAi) WBPaper00004959
- ZC247.1 (63 kDa sperm flagellar membrane protein): (allele) WBPaper00005357
- cat-5: (allele) WB:WBVar00143925
- mig-1 (Frizzled-4): (allele) WBPaper00065184
- mab-5 (Homeobox protein mab-5): (allele) WB:WBVar00143853
- rho-1 (Ras-like GTP-binding protein rhoA): (RNAi) WBPaper00004959
- pry-1 (Axin-like protein pry-1): (RNAi) WBPaper00005278
